Organism: Homo sapiens
Source: miEAA, miRTarBase mature

microRNAs (38):
hsa-miR-6887-5p, hsa-miR-6134, hsa-miR-922, hsa-miR-4507, hsa-miR-7109-5p, hsa-miR-3180, hsa-miR-4302, hsa-miR-4260, hsa-miR-6873-5p, hsa-miR-5589-5p, hsa-miR-6499-3p, hsa-miR-891a-3p, hsa-miR-2467-3p, hsa-miR-132-5p, hsa-miR-328-5p, hsa-miR-320e, hsa-miR-644a, hsa-miR-6815-5p, hsa-miR-3180-3p, hsa-miR-6865-5p, hsa-let-7b-5p, hsa-miR-1268b, hsa-miR-6795-5p, hsa-miR-3196, hsa-miR-6885-5p,
hsa-miR-885-3p, hsa-miR-1227-5p, hsa-miR-92a-1-5p, hsa-miR-6816-5p, hsa-miR-3940-5p, hsa-miR-9500, hsa-miR-1268a, hsa-miR-149-5p, hsa-miR-16-5p, hsa-miR-7108-5p, hsa-miR-6735-3p, hsa-miR-4519, hsa-miR-663b

microRNA set: SCAMP3
